Gene list: RNA catabolic process (GO:0006401)
Species: Danio rerio
Database: FishEnrichr library GO Biological Process GeneRIF Predicted zscore
Set type: genes predicted for the term from their co-expression with genes already linked to it

Genes (109):
wdr36, mttp, ttk, ca15b, cdh1, pip5k1aa, nolc1, ruvbl2, gna13b, her1, akap12b, mych, stm, vox, gja5b, pou5f3, tp53, sae1, etv5b, fbl, actl6a, ddx27, sp5l, ssrp1a, mapk14a,
bmp7a, gspt1l, tbx16, tbxta, cdk9, nucleolin, ezh2, eif4ebp3l, tnpo2a, vgll4l, cnot8, etv4, racgap1, sall4, sox11b, dtl, polm, apela, elavl2, nipblb, brd2a, rap1aa, slc16a1b, asz1, cenpw,
grhl3, plrg1, cdk2, cyp26a1, ncaph, gsc, prim1, tsen54, ccnd1, elavl1a, dvl2, med24, szl, hcfc1a, snu13b, tdgf1, ctcf, metap2b, rarab, id1, prpf8, wee1, dkc1, vrtn, uhrf1,
esco2, cdc25b, pcna, cdt1, pias4a, aurka, prmt5, utp25, sox19a, lft1, hdac1, slc43a1a, tor1, her5, rac1a, ddx39ab, ccne1, aspm, rad21a, tcf3a, ddx4, sox3, chrd, gdf3, foxh1,
vangl2, asb11, cxcr4a, has2, ror2, snai1a, ncapd2, smarca4a, nusap1
